DFFB
Homo sapiens, miEAA, miRTarBase mature

microRNAs (30):
- hsa-miR-124-3p
- hsa-miR-1255b-2-3p
- hsa-miR-1285-3p
- hsa-miR-1292-3p
- hsa-miR-196a-3p
- hsa-miR-3187-5p
- hsa-miR-3915
- hsa-miR-3928-3p
- hsa-miR-3929
- hsa-miR-421
- hsa-miR-4428
- hsa-miR-4476
- hsa-miR-4478
- hsa-miR-4533
- hsa-miR-485-5p
- hsa-miR-508-5p
- hsa-miR-5189-5p
- hsa-miR-589-5p
- hsa-miR-612
- hsa-miR-6512-3p
- hsa-miR-661
- hsa-miR-665
- hsa-miR-6720-5p
- hsa-miR-6849-3p
- hsa-miR-6860
- hsa-miR-6876-5p
- hsa-miR-6884-5p
- hsa-miR-7160-5p
- hsa-miR-766-3p
- hsa-miR-939-3p
